GOMF_PHOSPHATIDYLINOSITOL_BINDING
Mus musculus, MSigDB 2026.2.Mm, GO molecular function

phosphatidylinositol binding

Exact source: GO:0035091

Members (115):
- Snx12 (sorting nexin 12)
- Rag2 (recombination activating gene 2)
- Trpv1 (transient receptor potential cation channel, subfamily V, member 1)
- Tnfaip8l3 (tumor necrosis factor, alpha-induced protein 8-like 3)
- P2rx2 (purinergic receptor P2X, ligand-gated ion channel, 2)
- Intu (inturned planar cell polarity protein)
- Snx20 (sorting nexin 20)
- Myo1e (myosin IE)
- Pask (PAS domain containing serine/threonine kinase)
- Pitpna (phosphatidylinositol transfer protein, alpha)
- Hgs (HGF-regulated tyrosine kinase substrate)
- Rps6kc1 (ribosomal protein S6 kinase C1)
- Pitpnb (phosphatidylinositol transfer protein, beta)
- Pld2 (phospholipase D2)
- Snx10 (sorting nexin 10)
- Fuz (fuzzy planar cell polarity protein)
- Pik3c2a (phosphatidylinositol-4-phosphate 3-kinase catalytic subunit type 2 alpha)
- Snx29 (sorting nexin 29)
- Snx8 (sorting nexin 8)
- Snx14 (sorting nexin 14)
- Ncf4 (neutrophil cytosolic factor 4)
- Kif16b (kinesin family member 16B)
- Dab2 (disabled 2, mitogen-responsive phosphoprotein)
- Gga2 (golgi associated, gamma adaptin ear containing, ARF binding protein 2)
- Hs1bp3 (HCLS1 binding protein 3)
- Tulp3 (TUB like protein 3)
- Snx1 (sorting nexin 1)
- Sftpd (surfactant associated protein D)
- Appl1 (adaptor protein, phosphotyrosine interaction, PH domain and leucine zipper containing 1)
- Snx5 (sorting nexin 5)
- Stam2 (signal transducing adaptor molecule (SH3 domain and ITAM motif) 2)
- Sh3yl1 (Sh3 domain YSC-like 1)
- Dok7 (docking protein 7)
- Pxdc1 (PX domain containing 1)
- Esyt1 (extended synaptotagmin-like protein 1)
- Snx2 (sorting nexin 2)
- Itpr2 (inositol 1,4,5-triphosphate receptor 2)
- Itpr1 (inositol 1,4,5-trisphosphate receptor 1)
- Mcf2l (mcf.2 transforming sequence-like)
- Slc9a3 (solute carrier family 9 (sodium/hydrogen exchanger), member 3)
- Pitpnm2 (phosphatidylinositol transfer protein, membrane-associated 2)
- Snx22 (sorting nexin 22)
- Grb7 (growth factor receptor bound protein 7)
- Arhgap32 (Rho GTPase activating protein 32)
- Nisch (nischarin)
- Mreg (melanoregulin)
- Snx6 (sorting nexin 6)
- Snx9 (sorting nexin 9)
- Snx7 (sorting nexin 7)
- Esyt3 (extended synaptotagmin-like protein 3)
- Fcho2 (FCH domain only 2)
- Snx31 (sorting nexin 31)
- Sbf2 (SET binding factor 2)
- Septin5 (septin 5)
- Pxk (PX domain containing serine/threonine kinase)
- Cidec (cell death-inducing DFFA-like effector c)
- Bcas3 (BCAS3 microtubule associated cell migration factor)
- Snx27 (sorting nexin family member 27)
- Snx21 (sorting nexin family member 21)
- Mitd1 (MIT, microtubule interacting and transport, domain containing 1)
- Snx11 (sorting nexin 11)
- Snx3 (sorting nexin 3)
- Snx33 (sorting nexin 33)
- Fes (Fes proto-oncogene, tyrosine kinase)
- Sh3pxd2a (SH3 and PX domains 2A)
- Pard3 (par-3 family cell polarity regulator)
- Pik3c2g (phosphatidylinositol-4-phosphate 3-kinase catalytic subunit type 2 gamma)
- Numa1 (nuclear mitotic apparatus protein 1)
- Plekhf1 (pleckstrin homology and FYVE domain containing 1)
- Hip1 (huntingtin interacting protein 1)
- Tom1l1 (target of myb1-like 1 (chicken))
- Snx30 (sorting nexin family member 30)
- Snx25 (sorting nexin 25)
- Plekhf2 (pleckstrin homology and FYVE domain containing 2)
- Snx17 (sorting nexin 17)
- Wdpcp (WD repeat containing planar cell polarity effector)
- Tom1l2 (target of myb1-like 2 (chicken))
- Gga1 (golgi associated, gamma adaptin ear containing, ARF binding protein 1)
- Appl2 (adaptor protein, phosphotyrosine interaction, PH domain and leucine zipper containing 2)
- Snx18 (sorting nexin 18)
- Snx15 (sorting nexin 15)
- Hip1r (huntingtin interacting protein 1 related)
- Ncf1 (neutrophil cytosolic factor 1)
- Zcchc14 (zinc finger, CCHC domain containing 14)
- Itpr3 (inositol 1,4,5-triphosphate receptor 3)
- Exoc8 (exocyst complex component 8)
- Arhgap33 (Rho GTPase activating protein 33)
- Sgk3 (serum/glucocorticoid regulated kinase 3)
- Sh3pxd2b (SH3 and PX domains 2B)
- Snx19 (sorting nexin 19)
- Pik3c2b (phosphatidylinositol-4-phosphate 3-kinase catalytic subunit type 2 beta)
- Snx16 (sorting nexin 16)
- Snx24 (sorting nexing 24)
- Pld1 (phospholipase D1)
- Stam (signal transducing adaptor molecule (SH3 domain and ITAM motif) 1)
- Ccdc88a (coiled coil domain containing 88A)
- Esyt2 (extended synaptotagmin-like protein 2)
- C2cd2l (C2 calcium-dependent domain containing 2-like)
- Ap2a2 (adaptor-related protein complex 2, alpha 2 subunit)
- Gramd2a (GRAM domain containing 2A)
- Tom1 (target of myb1 trafficking protein)
- Snx4 (sorting nexin 4)
- Phf12 (PHD finger protein 12)
- Ing2 (inhibitor of growth family, member 2)
- Pitpnc1 (phosphatidylinositol transfer protein, cytoplasmic 1)
- Pitpnm1 (phosphatidylinositol transfer protein, membrane-associated 1)
- Bltp2 (bridge-like lipid transfer protein family member 2)
- Zcchc2 (zinc finger, CCHC domain containing 2)
- Mtm1 (X-linked myotubular myopathy gene 1)
- Pard3b (par-3 family cell polarity regulator beta)
- Noxo1 (NADPH oxidase organizer 1)
- Snx32 (sorting nexin 32)
- Gga3 (golgi associated, gamma adaptin ear containing, ARF binding protein 3)
- Snx13 (sorting nexin 13)
- Tln1 (talin 1)
